microRNA set: negative regulation of cardiac muscle adaptation (GO:0010616)
Species: Mus musculus
Database: miEAA, GO Annotations indirect mature

microRNAs (9):
mmu-miR-30a-5p, mmu-miR-30b-5p, mmu-miR-30c-5p, mmu-miR-30d-5p, mmu-miR-30e-5p, mmu-miR-344d-3p, mmu-miR-344e-3p, mmu-miR-384-5p, mmu-miR-410-3p
